microRNA set: mir-4421
Species: Homo sapiens
Database: miEAA, miRBase Family precursor

microRNAs (2):
hsa-mir-4421, hsa-mir-6500
